interleukin-13 receptor complex
Canis lupus familiaris, Gene Ontology annotations

A protein complex that binds interleukin-13; consists of two chains, interleukin-13 receptor alpha1 chain and interleukin-4 receptor alpha chain.

Identifier: GO:0005898
Synonyms: IL-13 receptor complex
Parent terms: is a plasma membrane signaling receptor complex
Aspect: cellular component
Evidence codes: IEA electronic annotation

Genes annotated directly (3):
- IL13 (interleukin 13): part of, IEA
- IL13RA1 (interleukin 13 receptor subunit alpha 1): part of, IEA
- IL4R (interleukin 4 receptor): part of, IEA
